acrosomal matrix
Mus musculus, Gene Ontology annotations

A structural framework, or 'dense core' at the interior of an acrosome. May regulate the distribution of hydrolases within the acrosome and their release during the acrosome reaction.

Identifier: GO:0043159
Parent terms: is a cellular anatomical structure; part of acrosomal vesicle; part of vacuole
Aspect: cellular component
Evidence codes: IBA biological aspect of ancestor; IDA direct assay; IEA electronic annotation; ISO sequence orthology; TAS traceable author statement

Genes annotated directly (5):
- Acr (acrosin prepropeptide): located in, TAS PMID:12398221
- Cylc1 (cylicin, basic protein of sperm head cytoskeleton 1): is active in, IBA | located in, ISO
- Dld (dihydrolipoamide dehydrogenase): located in, IDA (part of sperm) PMID:15888450
- Spaca3 (sperm acrosome associated 3): located in, IEA; ISO
- Zp3r (zona pellucida 3 receptor): located in, IDA PMID:11133656; IDA (part of sperm) PMID:11784086; ISO; IEA
